Disease: Hypertriglyceridemia, Transient Infantile
Species: Homo sapiens
Database: Rat Genome Database disease ontology annotations
Identifier: DOID:9001603
Synonyms: GPD1-RELATED CONDITION; HTGTI; TRANSIENT INFANTILE HYPERTRIGLYCERIDEMIA AND HEPATOSTEATOSIS
Parent terms: is a lipid metabolism disorder; is a Hypertriglyceridemia
Evidence codes: IAGP association of genotype and phenotype

Genes annotated directly (1):
- GPD1 (glycerol-3-phosphate dehydrogenase 1): IAGP from ClinVar; IAGP from OMIM; IAGP from ClinVar PMID:22226083; 2 more
